Compound: TIVOZANIB
Species: Homo sapiens
Database: Probes & Drugs

Targets (43):
- MAP4K2 (mitogen-activated protein kinase kinase kinase kinase 2): biochemical pActivity 5.62
- ADRA1A (adrenoceptor alpha 1A): cellular pActivity 4.72
- FLT1 (fms related receptor tyrosine kinase 1): inhibitor; biochemical pActivity 9.68; cellular pActivity 9.68
- KIT (KIT proto-oncogene, receptor tyrosine kinase): inhibitor; biochemical pActivity 7.11; cellular pActivity 8.79
- PDGFRB (platelet derived growth factor receptor beta): inhibitor; biochemical pActivity 6.46; cellular pActivity 8.76
- FLT4 (fms related receptor tyrosine kinase 4): inhibitor; biochemical pActivity 9.62; cellular pActivity 9.62
- PDE3A (phosphodiesterase 3A): biochemical pActivity 4.8
- FGFR1 (fibroblast growth factor receptor 1): biochemical pActivity 6.28; cellular pActivity 6.52
- EPHA4 (EPH receptor A4): biochemical pActivity 5.25
- BCR (BCR activator of RhoGEF and GTPase): biochemical pActivity 6.8
- PTK6 (protein tyrosine kinase 6): biochemical pActivity 6.1
- LCK (LCK proto-oncogene, Src family tyrosine kinase): biochemical pActivity 5.66
- ABCG2 (ATP binding cassette subfamily G member 2 (JR blood group)): biochemical pActivity 7.16
- PDGFRA (platelet derived growth factor receptor alpha): inhibitor; biochemical pActivity 8.02
- MAPK1 (mitogen-activated protein kinase 1): cellular pActivity 9.74
- AURKB (aurora kinase B): biochemical pActivity 5.81
- DDR2 (discoidin domain receptor tyrosine kinase 2): biochemical pActivity 6.23
- EPHB2 (EPH receptor B2): biochemical pActivity 7.62
- STK10 (serine/threonine kinase 10): biochemical pActivity 5.33
- LYN (LYN proto-oncogene, Src family tyrosine kinase): biochemical pActivity 5.7
- EPHB3 (EPH receptor B3): biochemical pActivity 5.26
- EPHA5 (EPH receptor A5): biochemical pActivity 6.22
- FLT3 (fms related receptor tyrosine kinase 3): inhibitor; cellular pActivity 6.38
- EPHA2 (EPH receptor A2): biochemical pActivity 6.83
- FRK (fyn related Src family tyrosine kinase): biochemical pActivity 6.84
- EGFR (epidermal growth factor receptor): biochemical pActivity 6.91
- SLC6A3 (solute carrier family 6 member 3): biochemical pActivity 5.58
- MET (MET proto-oncogene, receptor tyrosine kinase): inhibitor; biochemical pActivity 5.76; cellular pActivity 5.87
- TEK (TEK receptor tyrosine kinase): biochemical pActivity 7.11
- ABL2 (ABL proto-oncogene 2, non-receptor tyrosine kinase): biochemical pActivity 6.52
- ABL1 (ABL proto-oncogene 1, non-receptor tyrosine kinase): biochemical pActivity 6.46
- PDE4D (phosphodiesterase 4D): biochemical pActivity 4.57
- RET (ret proto-oncogene): biochemical pActivity 7.92
- EPHB4 (EPH receptor B4): biochemical pActivity 6.42
- RIPK3 (receptor interacting serine/threonine kinase 3): biochemical pActivity 5.87
- KDR (kinase insert domain receptor): inhibitor; biochemical pActivity 9.8; cellular pActivity 9.8
- PEBP1 (phosphatidylethanolamine binding protein 1): biochemical pActivity 8.52
- HTR2A (5-hydroxytryptamine receptor 2A): cellular pActivity 4.62
- MAPK3 (mitogen-activated protein kinase 3): cellular pActivity 9.89
- DDR1 (discoidin domain receptor tyrosine kinase 1): biochemical pActivity 6.72
- FGF2 (fibroblast growth factor 2): biochemical pActivity 6.94
- SRC (SRC proto-oncogene, non-receptor tyrosine kinase): biochemical pActivity 6.02
- RIPK2 (receptor interacting serine/threonine kinase 2): biochemical pActivity 6.1
